Organism: Homo sapiens
Source: Harmonizome dataset DisGeNET Gene-Phenotype Associations
Set type: phenotype
Association: gene-phenotype associations curated from genetic association studies
Measurement: genetic association by data aggregation from genome-wide association and other genetic association studies

Genes (24):
ANK3, CDK13, CDKL5, CERT1, CNTNAP2, DHX30, DRD2, DRD3, DRD5, EHMT1, FOXG1, GABBR2, HTT, IQSEC2, KCNB1, KIF15, MECP2, MEIS2, NRXN1, PGAP3, SHANK3, SHROOM4, STXBP1, TCF4

Gene set: Bruxism
A sleep disorder that involves involuntarily grinding or clenching of the teeth while sleeping. (Human Disease Ontology, DOID_2846)
Link: https://www.disgenet.org/browser/0/1/0/C0006325
